Organism: Homo sapiens
Source: Rat Genome Database Pathway Ontology annotations
Evidence codes: EXP inferred from experiment

Genes annotated directly: EXP from SMPDB (15):
UROD, FECH, PPOX, UROS, HMOX1, FTMT, GUSB, HMBS, ALAS1, CPOX, COX10, BLVRA, UGT2B11, ALAD, COX15

Pathway: erythropoietic porphyria pathway
An autosomal recessive condition due to defects in the uroporphyrinogen III synthase gene.
Identifier: PW:0002216
Synonyms: erythropoietic porphyria disease pathway
Parent terms: is a porphyria pathway
